Organism: Homo sapiens
Source: Enrichr library Enrichr Users Contributed Lists 2020
Set type: gene lists contributed by users
Resource: https://maayanlab.cloud/Enrichr

Genes (243):
ABR, ACTB, ADAMTS1, AKAP12, ALYREF, AMER1, AMOT, ANKIB1, APC, APP, ARHGEF2, CALU, CCDC8, CCDC87, CCDC88A, CENPK, CEP170, CEP350, CEP78, CLINT1, CLSPN, COG3, CPNE7, CRTC2, CUL7,
DAP3, DCPS, DCTN1, DDB1, DDX17, DDX21, DDX24, DDX41, DDX5, DHX15, DHX9, DOCK7, EEF1A1, EEF1A1P5, EIF4EBP3, EIF4ENIF1, ENO1, ENTHD1, EPPK1, EXOSC6, F7, FAM120A, FAM167A, FBL, FTL,
GALNT18, GIGYF1, GIGYF2, GOLGA3, GRPR, GTF3C3, GTF3C5, HAUS1, HAUS5, HAX1, HBA1, HBA2, HBB, HBD, HDAC5, HERC2, HNRNPC, HNRNPCL1, HNRNPCL2, HNRNPCL4, HNRNPF, HNRNPH1, HNRNPM, HNRNPR, HNRNPU,
HOOK2, HP1BP3, HSP90AA1, HSP90AA4P, HSP90AB1, HSP90AB3P, HSPA1A, HSPA1L, HSPA2, HSPA5, HSPA8, HSPA9, HUWE1, IGF2BP1, IRS4, KAT2B, LAS1L, LGALS3BP, LRCH2, LRPPRC, LZTFL1, LZTS2, MAGED1, MAGED2, MAP7D3,
MATR3, MBD3, MCM7, MIB1, MOGS, MOV10, MRGBP, MRPS14, MRPS18B, MRPS2, MRPS22, MRPS23, MRPS34, MRPS35, MRPS9, MTMR1, MYH9, N4BP2, NAP1L4, NDE1, NEK2, NEURL4, NIN, NINL, NOC4L,
NOP2, NUP43, NUP54, NUP62, NXF1, PABPC1, PABPC3, PARD3B, PCBP2, PCM1, PHLDB2, PIAS1, PKP2, PLEKHA5, PLK4, PPFIBP1, PPP1R13B, PRKAR1A, PRPF19, PRPF3, PRPF4, PRSS1, PRSS2, PRSS3, PRSS3P2,
PTCD3, RAD23A, RALBP1, RAVER1, RBBP4, RBM14, RBM14-RBM4, RCN1, RCN2, REP15, RPL10A, RPL11, RPL12, RPL13, RPL13A, RPL14, RPL15, RPL18, RPL18A, RPL19, RPL21, RPL23, RPL23A, RPL24, RPL27,
RPL3, RPL30, RPL31, RPL4, RPL5, RPL6, RPL7, RPL7A, RPL8, RPLP0, RPLP0P6, RPLP2, RPS10, RPS11, RPS12, RPS13, RPS14, RPS15A, RPS16, RPS17, RPS18, RPS19, RPS2, RPS23, RPS25,
RPS3, RPS3A, RPS4X, RPS6, RPS8, RPS9, RUVBL1, SEC16A, SHMT2, SIK2, SIPA1L2, SNRPD3, SPICE1, SRSF3, SRSF7, SSX2IP, SUPT6H, SYNC, TBKBP1, TNRC6A, TRAP1, TRIM25, TRIM28, TRIM32, TRIM37,
TUBA1A, TUBA1B, TUBA1C, TUBB, TUBB2B, TUBB3, TUBB4A, TUBB4B, TUBG1, UBB, UBR4, UBR5, VASP, YBX3, YWHAE, YWHAQ, ZC3HAV1, ZKSCAN1

Gene list: Factors interacting with CEP250
